# WEE1 (WEE1 G2 checkpoint kinase)

Organism: Homo sapiens
Source: KEA3, PhosphoSitePlus 2021 library
Content: substrates from PhosphoSitePlus

Substrates (3):
- CDK1 (cyclin dependent kinase 1)
- CDK2 (cyclin dependent kinase 2)
- HSP90AA1 (heat shock protein 90 alpha family class A member 1)
